architectural
Homo sapiens, Harmonizome dataset GeneRIF Biological Term Annotations

Set type: biological term
Association: gene-biological term associations from literature-supported statements describing functions of genes
Measurement: association by literature curation

Genes (34):
ATRX BMP4 CDH1 CTCF CTNNB1 DEK DPP7 EMD F2RL1 FGF2 HMGA1 HMGA2 IFNG IL12RB1 IL23A IL23R ITGA2 ITGA3 ITGB1 KCNQ1 LAMC2 MBOAT4 MMP14 MMP9 MUM1
NTRK2 RAD51 SOD1 TBX21 TPR TWIST1 UBTF WWTR1 YY1AP1
